nickel cation binding
Drosophila melanogaster, Gene Ontology annotations

Binding to a nickel (Ni) cation.

Identifier: GO:0016151
Synonyms: Ni binding; nickel binding
Parent terms: is a transition metal ion binding
Aspect: molecular function
Evidence codes: IEA electronic annotation

Genes annotated directly (1):
- Adi1 (Acireductone dioxygenase 1): enables, IEA
